# nucleoside phosphate biosynthetic process

Organism: Rattus norvegicus
Source: Gene Ontology annotations
Aspect: biological process
Evidence codes: ISO sequence orthology

The chemical reactions and pathways resulting in the formation of a nucleoside phosphate.

Genes annotated directly (1):
- Dck (deoxycytidine kinase): involved in, ISO

Further genes annotated to more specific terms (245):
LOC120094262, Ldhc, Ak2, Gucy1a2, Nppc, Rfk, Adcy1, Slc25a13, Adss1, Atp5pf, Gars1, Ampd2, Ido1, Atp5po, Sdhb, Ctps2, Umps, Atp5pd, Aspdh, Gnpda1, Sdha, G6pd, Slc25a51l1, Uck1, Papss1,
Prps1, Ptger4, Gmps, Nmrk2, Gucy1b1, Pank1, Adcy4, Adcyap1r1, Papss2, Adcy7, Taf3, Gfpt2, Dip2a, Slc25a51, Ppat, Uxs1, Gucy2f, Mmut, Gucy1b2, Adcy6, Gfus, Tgfb1, Kmo, Acsl6, Atp5mc1,
Adcy5, Gmds, Nans, Nadk, Nanp, Dut, Cartpt, Atp5mc1l1, Fuom, Ak1, Lipa, Hprt1, Dlst, Dhodh, Gcdh, Ak3, Atp5f1a, Mlycd, mt-Atp8, Cmpk2, Gucy1a1, Mpc2, Acss2, Cox6b2, Atic,
Acsl1, Atp5f1e, Pgm3, Npr1, Atp5mgl3, Dguok, Atp5mc2, LOC120097069, Haao, Gart, Adcy3, Atp5f1d, Impdh1, Ptger3, Atp5mg, Atp5mf, Cda, Mthfd1, Entpd8, Upp2, Gfpt1, Paics, Nampt, Ak4, Pank2,
Acacb, Elovl5, Ntsr1, Nmrk1, Atp5mc2l2, Acaca, Slc4a7, Mims2, Gnpnat1, Ctps1, Cdadc1, Dlat, Gucy2c, Atp5f1c, Mpi, Gne, Nme6, Pnp, Adcy2, Gucy2e, Pank3, Elovl1, Kars1, Tyms, Atp5pb,
Rfk-ps3, Impdh2, Aldoa, Uckl1, Npr2, Stoml2, Uap1, Mpc1, Mthfd1-ps1, Coasy, Acsl4, Prps2, Pdhx, Atp5me, Tk2, Atp5mc2l1, Ido2, Adcyap1, Acly, Acss1, Elovl7, Elovl3, Gnpda2, mt-Atp6, Pdk4,
Ednrb, Elovl6, Ak9, Adcy8, Slc35c1, Uap1l2, Shmt1, Acat1, Pfas, Ada, Pdha1, Ppcdc, Cmpk1, Nadsyn1, Atp5f1b, Dcakd, Sdhd, Slc25a52, Pmm2, Acot7, ENSRNOG00000062879, Gucy2d, Ogdh, Gucy2g, Pdhb,
Ppcs, Tbpl1, Adsl, Uprt, Pank4, Dld, Nme3, Nppb, Fpgt, Kynu, Idh2, Nme1, Rrm1, Acsl5, Adk, Mapk1, Prps1l3, Nme5, Cox11, Nme4, Qprt, Gmppa, Uck2, Prpsap1, Nmnat1,
Cmas, Hk1, Rrm2b, Nme7, Prpsap2, Nme2, Ampd1, Aprt, Ak5, Sdhc, Guk1, Adcy10, Fam3a, Nagk, Dctd, Cad, Gnpnat1-ps1, Mcee, LOC100361879, Rrm2, Afmid, Upp1, Flad1, Fcsk, ENSRNOG00000066253,
Nmnat3, Ptger2, Dtymk, Pdha2, Ugdh, Letmd1, Tk1, Pcca, Atp5mc3, Ampd3, Pmm1, Nppa, Nmnat2, Nudt2, Bcl2l13, Adss2, Elovl4, Naprt, Adcy9, Prps1l1

Identifier: GO:1901293
Synonyms: nucleoside phosphate anabolism; nucleoside phosphate biosynthesis; nucleoside phosphate formation; nucleoside phosphate synthesis
Parent terms: is a nucleoside phosphate metabolic process; is a nucleobase-containing compound biosynthetic process; is a organophosphate biosynthetic process
Child terms with annotated genes: nucleoside monophosphate biosynthetic process (46); nucleoside diphosphate biosynthetic process (14); purine nucleoside triphosphate biosynthetic process (55); pyrimidine nucleoside triphosphate biosynthetic process (21); nucleotide biosynthetic process (174); ribonucleoside triphosphate biosynthetic process (62); nucleotide-sugar biosynthetic process (27); coenzyme A biosynthetic process (10); nucleoside bisphosphate biosynthetic process (2); acyl-CoA biosynthetic process (34)
